Phenotype: caudal body truncation
Species: Mus musculus
Database: Mouse Genome Informatics, Mammalian Phenotype annotations of single-gene genotypes
Description: caudal part of body truncated; typically with the rostral portion of the body relatively normal
Identifier: MP:0004073
Synonyms: caudal truncation(s); posterior body truncation; posterior truncation(s)
Parent terms: is a abnormal rostral-caudal axis patterning

Genes whose perturbation gives this phenotype (52):
- Aldh1a2 (aldehyde dehydrogenase family 1, subfamily A2): Aldh1a2<tm1Ipc>/Aldh1a2<tm1Ipc> PMID:10192400
- Amn (amnionless): Amn<amn>/Amn<amn> PMID:9851841
- Ccdc160 (coiled-coil domain containing 160): Ccdc160<Gt(179B2)Cmhd>/Y
- Cdx2 (caudal type homeobox 2): Cdx2<tm1Fbe>/Cdx2<tm2.1Fbe> PMID:22190642
- Cep164 (centrosomal protein 164): Cep164<tm1a(EUCOMM)Wtsi>/Cep164<tm1a(EUCOMM)Wtsi> PMID:29244804
- Cep20 (centrosomal protein 20): Cep20<tm1.1(KOMP)Vlcg>/Cep20<tm1.1(KOMP)Vlcg> PMID:33686659
- Cnot9 (CCR4-NOT transcription complex, subunit 9): Cnot9<m1Tc>/Cnot9<m1Tc> PMID:22384391
- Csk (c-src tyrosine kinase): Csk<tm1Sor>/Csk<tm1Sor> PMID:7685657
- Cyp26a1 (cytochrome P450, family 26, subfamily a, polypeptide 1): Cyp26a1<tm1.1Ptk>/Cyp26a1<tm1.1Ptk> PMID:11157778
- Dact1 (dishevelled-binding antagonist of beta-catenin 1): Dact1<tm1.1Bnrc>/Dact1<tm1.1Bnrc> PMID:19701191
- Dad1 (defender against cell death 1): Dad1<tm1Wnt>/Dad1<tm1Wnt> PMID:10720432
- Ddx6 (DEAD-box helicase 6): Ddx6<em1.2Ysa>/Ddx6<em1.2Ysa> PMID:36197846
- Dlg3 (discs large MAGUK scaffold protein 3): Dlg3<Gt(P038A02)Wrst>/Y
- Dll1 (delta like canonical Notch ligand 1): Dll1<m594592Hubr>/Dll1<m594592Hubr> PMID:21559415
- Dnaaf2 (dynein, axonemal assembly factor 2): Dnaaf2<tm1.1(KOMP)Vlcg>/Dnaaf2<tm1.1(KOMP)Vlcg> PMID:31107948
- Dnm1l (dynamin 1-like): Dnm1l<Py>/Dnm1l<Py> PMID:20585624
- Fgfr1 (fibroblast growth factor receptor 1): Fgfr1<tm2Jrt>/Fgfr1<tm2Jrt> PMID:9694798; Fgfr1<tm1Jrt>/Fgfr1<tm2Jrt> PMID:9694798; Fgfr1<tm5Jrt>/Fgfr1<tm5Jrt> PMID:9694798; 3 more
- Foxb1 (forkhead box B1): Foxb1<tm1Blh>/Foxb1<tm1Blh> PMID:9118797
- Gdf11 (growth differentiation factor 11): Gdf11<tm1Sjl>/Gdf11<tm1Sjl> PMID:19298661
- Gt(ROSA)26Sor (gene trap ROSA 26, Philippe Soriano): Gt(ROSA)26Sor<tm4(tetO-RNAi:T)Bgh>/Gt(ROSA)26Sor<+> PMID:20350929; Gt(ROSA)26Sor<tm5(tetO-RNAi:T)Bgh>/Gt(ROSA)26Sor<+> PMID:20350929
- Hira (histone cell cycle regulator): Hira<tm1Pjs>/Hira<tm1Pjs> PMID:11884616
- Itga5 (integrin alpha 5 (fibronectin receptor alpha)): Itga5<tm1Hyn>/Itga5<tm1Hyn> PMID:7508365
- Kdm6a (lysine (K)-specific demethylase 6A): Kdm6a<tm1.2Kaig>/Kdm6a<tm1.2Kaig> PMID:22949634
- Kif3a (kinesin family member 3A): Kif3a<tm1Gsn>/Kif3a<tm1Gsn> PMID:10220415
- Lfng (LFNG O-fucosylpeptide 3-beta-N-acetylglucosaminyltransferase): Lfng<tm1Rjo>/Lfng<tm1Rjo> PMID:19956724
- Med12 (mediator complex subunit 12): Med12<tm1Hsch>/Y PMID:20630950
- Mib1 (MIB E3 ubiquitin protein ligase 1): Mib1<tm1Kong>/Mib1<tm1Kong> PMID:16000382
- Mpi (mannose phosphate isomerase): Mpi<Gt(OST90588)Lex>/Mpi<Gt(OST90588)Lex> PMID:16339137
- Ncstn (nicastrin): Ncstn<tm1Pcw>/Ncstn<tm1Pcw> PMID:12716934
- Nr6a1 (nuclear receptor subfamily 6, group A, member 1): Nr6a1<tm1Coo>/Nr6a1<tm1Coo> PMID:11134352
- Numb (NUMB endocytic adaptor protein): Numb<tm1.1Zili>/Numb<tm1.1Zili> PMID:11412999
- Paxip1 (PAX interacting (with transcription-activation domain) protein 1): Paxip1<L5Jcs36>/Paxip1<L5Jcs36> PMID:18710940
- Poglut1 (protein O-glucosyltransferase 1): Poglut1<Gt(IST10323G11)Tigm>/Poglut1<Gt(IST10323G11)Tigm> PMID:21490058
- Porcn (porcupine O-acyltransferase): Porcn<tm1.2Lcm>/Porcn<tm1.2Lcm> PMID:25451153
- Psen1 (presenilin 1): Psen1<tm1Hko>/Psen1<tm1Hko> PMID:11262239
- Ptpn11 (protein tyrosine phosphatase, non-receptor type 11): Ptpn11<tm1Paw>/Ptpn11<tm1Paw> PMID:9171349
- Rad51d (RAD51 paralog D): Rad51d<tm1Jcs>/Rad51d<tm1Jcs> PMID:10705376
- Rdh10 (retinol dehydrogenase 10 (all-trans)): Rdh10<tm1.1Ics>/Rdh10<tm1.1Ics> PMID:21930923; Rdh10<tm2Ics>/Rdh10<tm2Ics> PMID:21930923
- Ripply2 (ripply transcriptional repressor 2): Ripply2<tm1Asas>/Ripply2<tm1Asas> PMID:17531978
- Rnaseh2b (ribonuclease H2, subunit B): Rnaseh2b<tm1Hgu>/Rnaseh2b<tm1Hgu> PMID:22579044
- Ror2 (receptor tyrosine kinase-like orphan receptor 2): Ror2<tm1.2Meg>/Ror2<tm1.2Meg> PMID:22343533
- Rpl10a (ribosomal protein L10A): Rpl10a<em2Mbar>/Rpl10a<em2Mbar> PMID:36123354
- Rps6ka6 (ribosomal protein S6 kinase A6): Rps6ka6<Gt(RRS057)Byg>/Y
- Smad1 (SMAD family member 1): Smad1<tm1Sor>/Smad1<tm1Sor> PMID:15198985
- Sp8 (trans-acting transcription factor 8): Sp8<tm1Aman>/Sp8<tm1Aman> PMID:14597661
- Supt20 (SPT20 SAGA complex component): Supt20<drey>/Supt20<drey> PMID:16751104
- T (brachyury, T-box transcription factor T): T/T; T<c>/T<c> PMID:2658196; T<c>/T<c> PMID:5906493
- Tcf15 (transcription factor 15): Tcf15<tm1Eno>/Tcf15<tm1Eno> PMID:8955271
- Tmed2 (transmembrane p24 trafficking protein 2): Tmed2<99J>/Tmed2<99J> PMID:20178780
- Tmem132a (transmembrane protein 132A): Tmem132a<tm1a(KOMP)Wtsi>/Tmem132a<tm1a(KOMP)Wtsi> PMID:39385148
- Wnt3a (WNT family member 3A): Wnt3a<tm1Amc>/Wnt3a<tm1Amc> PMID:8299937; Wnt3a<strtls>/Wnt3a<strtls> PMID:21559415
- Zic3 (zinc finger protein of the cerebellum 3): Zic3<tm1Bca>/Zic3<tm1Bca> PMID:16397896; Zic3<tm1Bca>/Y PMID:16397896
